GO term: mRNA methylguanosine-cap decapping
Species: Schizosaccharomyces pombe
Database: Gene Ontology annotations
Description: Cleavage of the 5'-methylguanosine-cap of an mRNA. The methylguanosine-cap is present at the 5'-end of eukaryotic mRNAs. Decapping inactivates translation initiation and promotes 5'-to-3' decay of mRNA.
Identifier: GO:0110156
Parent terms: is a mRNA metabolic process; is a RNA decapping
Child terms with annotated genes: deadenylation-dependent decapping of nuclear-transcribed mRNA (7); deadenylation-independent decapping of nuclear-transcribed mRNA (4)
Aspect: biological process
Evidence codes: IDA direct assay

Genes annotated directly (3):
- edc1 (protein Edc1): involved in, IDA PMID:27354705
- dcp1 (mRNA-decapping complex regulatory subunit Dcp1): involved in, IDA PMID:27354705
- dcp2 (mRNA-decapping complex catalytic subunit Dcp2): involved in, IDA PMID:27354705

Further genes annotated to more specific terms (8):
- pdc2 (topoisomerase II-associated deadenylation-dependent mRNA-decapping factor)
- edc3 (mRNA-decapping enhancer Edc3)
- lsm1 (mRNA-decapping complex subunit Lsm1)
- mot2 (CCR4-Not complex subunit Mot2)
- nhm1 (m7G(5')pppN diphosphatase)
- cid1 (terminal uridylyltransferase Cid1)
- ste13 (DExD/H-box ATP-dependent RNA helicase DHH1)
- pdc1 (protein pdc1)
